Organism: Homo sapiens
Source: Harmonizome
curated annotations of genes with biological processes

## globus pallidus development
The progression of the globus pallidus over time from its initial formation until its mature state. The globus pallidus is one of the basal ganglia involved with control of voluntary movement in the brain. (Gene Ontology, GO_0021759)
Genes: NKX2-1

## positive regulation of aconitate hydratase activity
Genes: FTMT, FXN, ISCU

## uterus development
The reproductive developmental process whose specific outcome is the progression of the uterus over time, from its formation to the mature structure. (Gene Ontology, GO_0060065)
Genes: GATA3, LHX1, POLR2D, TGFB2

## sinus venosus development
Genes: MESP1

## regulation of eosinophil migration
Any process that modulates the frequency, rate or extent of eosinophil migration. (Gene Ontology, GO_2000416)
Genes: ADAM8, CD300A

## tRNA-guanine transglycosylation
Genes: QTRT1, QTRT2

## interleukin-35-mediated signaling pathway
Genes: JAK2

## sensory perception of umami taste
The series of events required to receive an umami taste stimulus, convert it to a molecular signal, and recognize and characterize the signal. Umami taste is the savory taste of meats and other foods that are rich in glutamates. This is a neurological process. (Gene Ontology, GO_0050917)
Genes: CALHM1, TAS1R1, TAS1R3

## establishment of monopolar cell polarity
The specification and formation of monopolar intracellular organization or cell growth patterns. Monopolar cell organization is directional organization along an axis. (Gene Ontology, GO_0061162)
Genes: FOXJ1, FSCN1, GBF1, PATJ, SCRIB

## peptidyl-lysine butyrylation
Genes: EP300

## positive regulation of dermatome development
Any process that increases the rate, frequency, or extent of the progression of the dermatome over time, from its initial formation to the mature structure. The dermatome is the portion of a somite that will form skin. (Gene Ontology, GO_0061184)
Genes: WNT1, WNT3A, WNT4

## purine deoxyribonucleoside diphosphate catabolic process
The chemical reactions and pathways resulting in the breakdown of purine deoxyribonucleoside diphosphate, a compound consisting of a purine base linked to a deoxyribose sugar esterified with diphosphate on the sugar. (Gene Ontology, GO_0009184)
Genes: NUDT18

## negative regulation of norepinephrine uptake
Any process that stops, prevents, or reduces the frequency, rate or extent of the directed movement of norepinephrine into a cell. (Gene Ontology, GO_0051622)
Genes: SNCA

## hypoxanthine salvage
Any process that generates hypoxanthine, 6-hydroxy purine, from derivatives of it without de novo synthesis. (Gene Ontology, GO_0043103)
Genes: ADA, HPRT1

## meiotic recombination checkpoint signaling
A checkpoint that acts during late prophase I (pachytene) and prevents segregation of homologous chromosomes until recombination is completed, ensuring proper distribution of the genetic material to the gametes. (Gene Ontology, GO_0051598)
Genes: ERCC4, HORMAD1, TRIP13

## adenosine 5'-(hexahydrogen pentaphosphate) catabolic process
Genes: NUDT11, NUDT3, NUDT4, NUDT9

## regulation of hepatocyte apoptotic process
Genes: PPARA, PRKAA1, PRKAA2

## positive regulation of cytochrome-c oxidase activity
Genes: COA8, COX17, COXFA4

## retinal rod cell development
Development of a rod cell, one of the sensory cells in the eye that reacts to the presence of light. Rod cells contain the photopigment rhodopsin or porphyropsin and are responsible for vision in dim light. (Gene Ontology, GO_0046548)
Genes: BBS4, RORB, RP1, RPGRIP1, RPGRIP1L

## blood vessel endothelial cell differentiation
The process in which a relatively unspecialized cell acquires specialized features of a blood vessel endothelial cell, a thin flattened cell that lines the inside surfaces of blood vessels. (Gene Ontology, GO_0060837)
Genes: HEY1, HEY2, NOTCH1

## positive regulation of fertilization
Genes: CCDC87, CFAP69, LHFPL2, PRDM9, PRSS37

## uterine epithelium development
The progression of an epithelium of the uterus over time from its initial formation to the mature structure. An epithelium is a tissue that covers the internal or external surfaces of an anatomical structure. (Gene Ontology, GO_0035847)
Genes: LHX1

## acylglycerol acyl-chain remodeling
Remodeling the acyl chains of an acylglycerol, through sequential deacylation and re-acylation reactions, to generate an acylglycerol containing different types of fatty acid acyl chains. (Gene Ontology, GO_0036155)
Genes: AWAT2, DGAT2L6, PNPLA2, PNPLA3

## regulation of fever generation
Any process that modulates the rate or extent of fever generation. (Gene Ontology, GO_0031620)
Genes: IL1B, PTGER3, PTGES, PTGS2, TNF

## positive regulation of organ growth
Any process that activates or increases the frequency, rate or extent of growth of an organ of an organism. (Gene Ontology, GO_0046622)
Genes: BASP1, PROX1, WT1

## indole-containing compound metabolic process
The chemical reactions and pathways involving compounds that contain an indole (2,3-benzopyrrole) skeleton. (Gene Ontology, GO_0042430)
Genes: ATP7A, HTR1A, RNF180

## metanephric nephron epithelium development
The process whose specific outcome is the progression of the metanephric nephron epithelium over time, from its formation to the mature structure. An epithelium is a tissue that covers the internal or external surfaces of an anatomical structure. The metanephric nephron epithelium is a tissue that covers the surface of a nephron in the metanephros. (Gene Ontology, GO_0072243)
Genes: OXSR1, POU3F3

## ectodermal cell differentiation
The process in which relatively unspecialized cells acquire specialized structural and/or functional features of an ectodermal cell. Differentiation includes the processes involved in commitment of a cell to a specific fate. (Gene Ontology, GO_0010668)
Genes: EDA2R, ITGA6, ITGAM

## prostanoid catabolic process
Genes: ABHD16A, LYPLA2

## pyrimidine deoxyribonucleotide metabolic process
The chemical reactions and pathways involving a pyrimidine deoxynucleotide, a compound consisting of nucleoside (a pyrimidine base linked to a deoxyribose sugar) esterified with a phosphate group at either the 3' or 5'-hydroxyl group of the sugar. (Gene Ontology, GO_0009219)
Genes: NT5C, NT5M


Collection: GO Biological Process Annotations 2023
